Organism: Homo sapiens
Source: miEAA, GO Annotations indirect mature

microRNAs (27):
- hsa-miR-1-3p
- hsa-miR-129-5p
- hsa-miR-186-5p
- hsa-miR-19b-3p
- hsa-miR-21-5p
- hsa-miR-218-1-3p
- hsa-miR-223-3p
- hsa-miR-320a-3p
- hsa-miR-320b
- hsa-miR-320c
- hsa-miR-320d
- hsa-miR-320e
- hsa-miR-34b-3p
- hsa-miR-4429
- hsa-miR-451a
- hsa-miR-4644
- hsa-miR-4722-5p
- hsa-miR-4768-3p
- hsa-miR-485-5p
- hsa-miR-491-3p
- hsa-miR-495-3p
- hsa-miR-508-5p
- hsa-miR-6089
- hsa-miR-6721-5p
- hsa-miR-7112-5p
- hsa-miR-873-5p
- hsa-miR-9-3p

microRNA set: ceramide translocation (GO:0099040)
